# normal histone H3-K9 dimethylation at centromere during vegetative growth

Organism: Schizosaccharomyces pombe
Source: PomBase single-locus phenotype annotations

A cellular process phenotype observed in the vegetative growth phase of the life cycle in which the dimethylation of lysine at position 9 of histone H3 in centromeric regions is normal (i.e. indistinguishable from wild type).

Genes whose perturbation gives this phenotype (9):
- epe1 (Jmjc domain-containing protein Epe1): epe1+ (wild_type, Overexpression, Chromatin immunoprecipitation experiment) PMID:16762840
- sir2 (histone deacetylase, Sirtuin family, NAD-dependent Sir2): sir2delta (deletion, Chromatin immunoprecipitation experiment) PMID:23771057
- ssu72 (RNA polymerase II CTD phosphatase Ssu72): ssu72delta (deletion, Chromatin immunoprecipitation experiment) PMID:31269446
- abo1 (ATPase histone chaperone Abo1): abo1delta (deletion, Other) PMID:26582768
- spt6 (transcription elongation factor Spt6): spt6-1 (partial_amino_acid_deletion, Not assayed or wild type, Chromatin immunoprecipitation experiment) PMID:21844224
- tor1 (TORC2 serine/threonine protein kinase Tor1): tor1delta (deletion, Chromatin immunoprecipitation experiment) PMID:29632066
- swd22 (Set1C-histone-H3K4 methyltransferase complex subunit Swd2): swd22delta (deletion, Chromatin immunoprecipitation experiment) PMID:31269446
- leo1 (RNA polymerase II-associated Paf1 complex protein Leo1): leo1delta (deletion, Chromatin immunoprecipitation experiment) PMID:26518661
- mlo3 (RNA-binding protein Mlo3): mlo3delta (deletion, Co-immunoprecipitation experiment) PMID:21436456

Further genes annotated to more specific terms (2):
msc1, sfh1

Identifier: FYPO:0000862
Synonyms: normal centromeric histone H3-K9 dimethylation; normal histone H3K9me2 at centromere during vegetative growth
Parent terms: is a normal histone H3-K9 methylation at centromere during vegetative growth
Child terms with annotated genes: normal histone H3-K9 dimethylation at centromere inner repeat during vegetative growth (4)
